Gene set: neutrophilic
Species: Homo sapiens
Database: Harmonizome dataset GeneRIF Biological Term Annotations
Set type: biological term
Association: gene-biological term associations from literature-supported statements describing functions of genes
Measurement: association by literature curation

Genes (39):
EPAS1, LEF1, GSTT1, FCGR2A, AGER, ELANE, SLPI, NLRP3, MMP9, RPS6KB2, PTPN6, SDC1, TLR8, CALR, IL17A, S100A9, PRKCI, CSF3, SETBP1, CFTR, VCAM1, CCL2, TLR3, ABCA1, CD24,
RALGDS, GSTM1, LTB4R, VEGFA, MYC, CSF3R, F2RL1, IL1B, HMOX1, ICAM1, CXCL8, BIRC3, MPO, SERPINA1
